Organism: Bos taurus
Source: Gene Ontology annotations
Aspect: biological process
Evidence codes: IEA electronic annotation; ISS sequence or structural similarity

Genes annotated directly (1):
- CPLX2 (complexin 2): involved in, IEA; ISS

Genes annotated directly: involved in, IEA (4):
EPHB2, NEUROD2, ANAPC2, CDC20

GO term: positive regulation of synaptic plasticity
A process that increases synaptic plasticity, the ability of synapses to change as circumstances require. They may alter function, such as increasing or decreasing their sensitivity, or they may increase or decrease in actual numbers.
Identifier: GO:0031915
Synonyms: up regulation of synaptic plasticity; up-regulation of synaptic plasticity; upregulation of synaptic plasticity
Parent terms: is a regulation of synaptic plasticity
